Vireo olivaceus: curated Gene Ontology annotations
Source: UniProt-GOA
Evidence codes: ISS sequence or structural similarity

mitochondrial inner membrane (cellular component, GO:0005743)
- MT-CYB (Cytochrome b): located in, ISS
